# CHEMBL76781

Organism: Homo sapiens
Source: DSigDB
Evidence: PubChem bioassay activity

Targets (3):
- HTR2A (5-hydroxytryptamine receptor 2A)
- HTR2B (5-hydroxytryptamine receptor 2B)
- HTR2C (5-hydroxytryptamine receptor 2C)
